Organism: Aspergillus nidulans FGSC A4
Source: Gene Ontology annotations
Aspect: molecular function
Evidence codes: IEA electronic annotation

Genes annotated directly: enables, IEA (5):
- ANIA_02180 (protein xprF)
- ANIA_02638 (hexokinase hxkB)
- ANIA_04255 (hexokinase hxkC)
- ANIA_10891 (sugar porter family MFS transporter)
- hxkA

GO term: D-glucose binding
Binding to D-enantiomers of glucose.
Identifier: GO:0005536
Parent terms: is a monosaccharide binding
